# schizophrenia

Organism: Homo sapiens
Source: Enrichr library OMIM Disease
Set type: genes associated with a disease
Resource: http://www.omim.org/downloads

Genes (30):
- AKT1 (AKT serine/threonine kinase 1)
- APOL1 (apolipoprotein L1)
- APOL2 (apolipoprotein L2)
- APOL4 (apolipoprotein L4)
- CHI3L1 (chitinase 3 like 1)
- CHRNA7 (cholinergic receptor nicotinic alpha 7 subunit)
- COMT (catechol-O-methyltransferase)
- DAO (D-amino acid oxidase)
- DAOA (D-amino acid oxidase activator)
- DISC1 (DISC1 scaffold protein)
- DISC2 (disrupted in schizophrenia 2)
- DRD3 (dopamine receptor D3)
- DTNBP1 (dystrobrevin binding protein 1)
- HTR2A (5-hydroxytryptamine receptor 2A)
- MTHFR (methylenetetrahydrofolate reductase)
- NRG1 (neuregulin 1)
- PRODH (proline dehydrogenase 1)
- RTN4R (reticulon 4 receptor)
- SCZD1 (schizophrenia disorder 1)
- SCZD10 (schizophrenia disorder 10 (periodic catatonia))
- SCZD11 (Schizophrenia susceptibility locus, chromosome 10q-related)
- SCZD12 (schizophrenia 12)
- SCZD13 (schizophrenia 13)
- SCZD2 (schizophrenia disorder 2)
- SCZD3 (schizophrenia disorder 3)
- SCZD5
- SCZD6 (schizophrenia disorder 6)
- SCZD7 (schizophrenia disorder 7)
- SCZD8 (schizophrenia disorder 8)
- SYN2 (synapsin II)
